Organism: Homo sapiens
Source: Enrichr library Epigenomics Roadmap HM ChIP-seq
Set type: genes marked by a histone modification in a cell type, from ChIP-seq
Resource: http://www.roadmapepigenomics.org/

Genes (93):
- GNG3 (G protein subunit gamma 3)
- TMEM214 (transmembrane protein 214)
- MGAT5 (alpha-1,6-mannosylglycoprotein 6-beta-N-acetylglucosaminyltransferase)
- EIF4A1 (eukaryotic translation initiation factor 4A1)
- MIR3064 (microRNA 3064)
- PRKD3 (protein kinase D3)
- TAS2R20 (taste 2 receptor member 20)
- TMOD4 (tropomodulin 4)
- PRB3 (proline rich protein BstNI subfamily 3)
- TAS2R30 (taste 2 receptor member 30)
- MVP (major vault protein)
- KCNRG (potassium channel regulator)
- MIR22 (microRNA 22)
- MIR339 (microRNA 339)
- SCIMP (SLP adaptor and CSK interacting membrane protein)
- MIR30C1 (microRNA 30c-1)
- PCDHGA6 (protocadherin gamma subfamily A, 6)
- USP21 (ubiquitin specific peptidase 21)
- MIR135A1 (microRNA 135a-1)
- MIR671 (microRNA 671)
- AGRP (agouti related neuropeptide)
- MIR26B (microRNA 26b)
- GNB3 (G protein subunit beta 3)
- MIR302C (microRNA 302c)
- MIR103A1 (microRNA 103a-1)
- KCNJ14 (potassium inwardly rectifying channel subfamily J member 14)
- PRH2 (proline rich protein HaeIII subfamily 2)
- SNORA64 (small nucleolar RNA, H/ACA box 64)
- ITGB1BP2 (integrin subunit beta 1 binding protein 2)
- TAS2R33 (taste 2 receptor member 33)
- TAS2R19 (taste 2 receptor member 19)
- OR10AD1 (olfactory receptor family 10 subfamily AD member 1)
- PRH1 (proline rich protein HaeIII subfamily 1)
- MIR340 (microRNA 340)
- TAS2R50 (taste 2 receptor member 50)
- MIR140 (microRNA 140)
- PRB1 (proline rich protein BstNI subfamily 1)
- TAS2R43 (taste 2 receptor member 43)
- SIRT7 (sirtuin 7)
- REC8 (REC8 meiotic cohesin complex component)
- PCDHGA4 (protocadherin gamma subfamily A, 4)
- CD27 (CD27 molecule)
- MTA2 (metastasis associated 1 family member 2)
- TIAM2 (TIAM Rac1 associated GEF 2)
- ZNHIT2 (zinc finger HIT-type containing 2)
- ITPRIP (inositol 1,4,5-trisphosphate receptor interacting protein)
- SNORD32A (small nucleolar RNA, C/D box 32A)
- SNORD33 (small nucleolar RNA, C/D box 33)
- TP53TG5 (TP53 target 5)
- GPR146 (G protein-coupled receptor 146)
- TSSK4 (testis specific serine kinase 4)
- PRB4 (proline rich protein BstNI subfamily 4)
- LAT (linker for activation of T cells)
- MIR186 (microRNA 186)
- TAS2R36 (taste 2 receptor member 36)
- TAS2R45 (taste 2 receptor member 45)
- PTPRA (protein tyrosine phosphatase receptor type A)
- PRB2 (proline rich protein BstNI subfamily 2)
- ITGAE (integrin subunit alpha E)
- POLR2C (RNA polymerase II subunit C)
- MIR451A (microRNA 451a)
- MAMDC4 (MAM domain containing 4)
- SNORD34 (small nucleolar RNA, C/D box 34)
- AGER (advanced glycosylation end-product specific receptor)
- IGFLR1 (IGF like family receptor 1)
- MIR302B (microRNA 302b)
- KDM6B (lysine demethylase 6B)
- ACD (ACD shelterin complex subunit and telomerase recruitment factor)
- STX19 (syntaxin 19)
- FOXL1 (forkhead box L1)
- MIR10B (microRNA 10b)
- UTP14A (UTP14A small subunit processome component)
- KCTD4 (potassium channel tetramerization domain containing 4)
- STOML2 (stomatin like 2)
- HOXD4 (homeobox D4)
- POLN (DNA polymerase nu)
- MSMP (microseminoprotein, prostate associated)
- ABHD16B (abhydrolase domain containing 16B)
- JMJD7-PLA2G4B (JMJD7-PLA2G4B readthrough)
- LRFN1 (leucine rich repeat and fibronectin type III domain containing 1)
- ID1 (inhibitor of DNA binding 1)
- PLA2G4B (phospholipase A2 group IVB)
- MIR302A (microRNA 302a)
- MIR451B (microRNA 451b)
- UTP14C (UTP14C small subunit processome component)
- CLDN15 (claudin 15)
- TAS2R46 (taste 2 receptor member 46)
- MIR144 (microRNA 144)
- DQX1 (DEAQ-box RNA dependent ATPase 1)
- ELMO3 (engulfment and cell motility 3)
- TAS2R4 (taste 2 receptor member 4)
- PARD6A (par-6 family cell polarity regulator alpha)
- TAS2R31 (taste 2 receptor member 31)

Gene list: H3K36me3 Chondrocytes from Bone Marrow Derived Mesenchymal Stem Cell Cultured Cells
